GO term: protein demalonylation
Species: Homo sapiens
Database: Gene Ontology annotations
Description: The removal of a malonyl group (CO-CH2-CO), from an amino acid residue within a protein or peptide.
Identifier: GO:0036046
Parent terms: is a protein deacylation
Child terms with annotated genes: peptidyl-lysine demalonylation (1)
Aspect: biological process
Evidence codes: IDA direct assay

Genes annotated directly (1):
- SIRT5 (sirtuin 5): involved in, IDA PMID:24703693
